Organism: Homo sapiens
Source: ChEA3 tissue library, innate immunity
Content: genes co-expressed with the factor in samples of this tissue

Co-expressed genes (300):
XPO1 MTREX VIRMA HEATR1 TOPBP1 GTF2I TASOR SMARCAD1 PDS5A ARFGEF1 CAND1 BAZ1B AP1G1 TRUB1 SMC2 DNM1L MTPN CASP8AP2 UTP20 AHCTF1 IREB2 RAB3GAP2 SKIC3 KPNB1 TNPO1
EIF4G2 ANKRD17 UBA2 NNT CAPRIN1 NUP205 PRKDC BIVM-ERCC5 ZNF146 CFAP97 TOMM70 CDC27 EPRS1 POLR2B HSP90AB1 ICE1 CLTC BCLAF1 USP1 TMED8 NUP153 WDR41 PPP4R3B UPF2 PRP4K
QSER1 ZFP91 UHMK1 POGK TASOR2 OTUD6B ZFR MLEC RAD21 LARP4 FAM20B CTCF DCAF7 XRCC5 SENP1 DCAF17 ECT2 MTDH ZBTB33 PBRM1 SRSF1 SUPT16H DHX9 SMARCC1 HAUS6
WDR3 MTR APPL1 SUDS3 VPS50 IPO7 MED23 NDC1 MED1 TRRAP CPSF2 DCLRE1A DNAJC21 ADNP NARS1 UBR3 ASCC3 TFAM WRN ANAPC1 XRN2 DLG1 CCT2 CCDC88A NAA15
NUP133 RBM27 HNRNPU CSE1L ANKIB1 BDP1 MRPL19 CSNK2A1 CENPF UBR5 PARG TMPO CRYBG3 RANBP6 PAPOLA CKAP5 PARP1 PANK3 CSDE1 CYP51A1 LMBRD2 SLC35B4 SLC25A46 NSD1 UBQLN1
HNRNPA1 TARS1 NUP155 RP11-603J24.9 FRYL GEMIN5 BPNT2 ALMS1 TUBA1B HSPA9 ACLY ATP2A2 RPL7L1 U2SURP NUP160 ZMYM4 KIF5B HMGCR HSPD1 CCAR1 LIG3 PRPF40A PEX1 MGAT3 CYB5B
ARFGEF2 DDX46 SF3B3 PRR14L SRPK1 THAP12 SCAF11 ATAD2 SELENOI IPO8 HBS1L WAPL HSPA8 ABCB10 TAF1 GSTCD NCAPG2 YME1L1 LRPPRC UBE3C CSPP1 ABCE1 CENPE ZSCAN29 HIPK1
THNSL1 SENP6 TPR GART TMEM245 INCENP GABPA EEA1 CHD8 MFAP3 CTD-2561J22.2 MLLT10 HNRNPK ONECUT2 STRN MAN1A2 USP7 ZZZ3 CNOT6 XPOT ATL2 SMC1A DLGAP5 ASPM LARS2
LARP1 GLRB LTN1 SRBD1 DDX18 POLR3B SSRP1 RFC1 C2CD5 SACM1L ZNF644 SMC4 GTF2H3 ZC3H11A TMEM161B PPP1R12A OPA1 PAK2 MFAP3L GMPS CCDC47 SMC5 ZNF705EP MBTD1 MTNAP1
SYNCRIP MDN1 TUBB ODC1 ERCC6L2 WDR82 PRRC1 ACACA PPIP5K2 ROCK2 SLF1 PIGN SPDL1 ZNF217 IPO5 ARHGAP19 HSP90B1 TRMT11 USP34 GINS1 NDUFS1 USP13 ERLEC1P1 CNOT1 EEF1A1
LIMA1 PBK MED14 TOP2A PPP1CC INTS13 ATAD2B MBTPS1 RPRD2 AZIN1 DHX15 STAU2 HMMR CIP2A SLF2 G3BP2 ARHGAP11A HOOK3 LARS1 NRAS ARHGAP42 SOCS4 ARHGAP5 AKAP11 VPS35
SSX2IP RBL1 CEP350 GPATCH11 CHD9 GAS2 RAPGEF6 DCAF12 RPRD1A ACTR2 TRIM44 KIF14 PAICS NSD2 GPAM EIF4B NCOA2 TMEM184C SF3B1 GLT1D1 RIF1 SGO2 FAM81A MED13L ROCK1

Transcription factor: ZHX1 (zinc fingers and homeoboxes 1)
